Organism: Homo sapiens
Source: miEAA, GO Annotations indirect mature

microRNAs (17):
- hsa-let-7b-5p
- hsa-miR-98-3p
- hsa-miR-3529-3p
- hsa-miR-4666a-3p
- hsa-miR-190a-3p
- hsa-miR-4802-3p
- hsa-let-7a-5p
- hsa-miR-381-3p
- hsa-miR-300
- hsa-miR-496
- hsa-let-7a-3p
- hsa-let-7f-1-3p
- hsa-miR-494-5p
- hsa-miR-4781-3p
- hsa-miR-323b-5p
- hsa-let-7b-3p
- hsa-miR-410-5p

microRNA set: peptidyl-arginine methylation, to symmetrical-dimethyl arginine (GO:0019918)
